Organism: Homo sapiens
Source: Rat Genome Database disease ontology annotations
Evidence codes: IAGP association of genotype and phenotype

Genes annotated directly (1):
- GRM1 (glutamate metabotropic receptor 1): IAGP from ClinVar; IAGP from OMIM; IAGP from ClinVar PMID:22448230; 1 more

Disease: spinocerebellar ataxia 44
An autosomal dominant cerebellar ataxia that has material basis in heterozygous mutation in the GRM1 gene on chromosome 6q24.
Identifier: DOID:0080286
Synonyms: SCA44
Parent terms: is a autosomal dominant cerebellar ataxia
